Organism: Mus musculus
Source: miEAA, NPInter mature

microRNAs (9):
- mmu-miR-1249-3p
- mmu-miR-134-5p
- mmu-miR-193a-3p
- mmu-miR-193b-3p
- mmu-miR-342-3p
- mmu-miR-362-5p
- mmu-miR-377-3p
- mmu-miR-379-5p
- mmu-miR-411-3p

microRNA set: Trim2
